# cyclin-dependent protein serine/threonine kinase inhibitor activity (GO:0004861)

Organism: Rattus norvegicus
Source: miEAA, GO Annotations indirect mature

microRNAs (3):
- rno-miR-221-3p
- rno-miR-222-3p
- rno-miR-25-3p
